# PMC6547541-13059 2019 1713 MOESM2 ESM.xlsx-PageRank DN-Unnamed 82

Organism: Homo sapiens
Source: Enrichr library Rummagene signatures
Set type: gene sets mined from supplementary tables of open-access papers
Resource: https://rummagene.com/

Labelled down (34):
TFAM, TFE3, PRKDC, TCF3, SMG5, TOB2, NFIA, SMAD1, TICAM1, TSKU, LMNA, USP16, SIX3, POLDIP3, MAVS, SLC9A1, TOP1, ZBTB7A, TRAF7, YAP1, STAT1, TRIM11, TRIM38, NFE2L3, TGIF2,
SOX8, TEAD4, ZBTB16, MED1, THRAP3, SMYD3, RTF1, RAF1, VTN

Study: PMC6547541
